Organism: Drosophila melanogaster
Source: FlyBase phenotype annotations (phenotypic class, or the anatomical structure affected)
Further genes annotated only to more specific terms: 823

Genes whose perturbation gives this phenotype (7):
- oc (ocelliless): oc<hs.PR> (ectopic, embryonic stage) PMID:9521908
- f36 (f36): f36<1> (larval stage)
- chb (chromosome bows): chb<v40> PMID:9480214
- Pp1-87B (Protein phosphatase 1 at 87B): Pp1-87B<87Bg-3> (third instar larval stage) PMID:2170019; Pp1-87B<87Bg-6> (third instar larval stage) PMID:2170019
- PolE1 (DNA polymerase epsilon subunit 1): PolE1<pl10R> (third instar larval stage) PMID:21898761
- tws (twins): tws<v158> (larval stage)
- l(2)gl (lethal (2) giant larvae): l(2)gl<4> (larval stage)

Phenotype: ganglion
Any of a number of aggregations of neurons, glial cells and their processes, and surrounded by a glial cell and connective tissue sheath (plural: ganglia).
Identifier: FBbt:00005137
Parent terms: is a multi-tissue structure; part of nervous system
Child terms with annotated genes: larval ventral nerve cord (193); paraesophageal ganglion (5); supraesophageal ganglion (717); gnathal ganglion (9); adult ventral nerve cord (11); ganglion cell (2); proventricular ganglion (1); frontal ganglion (8); hypocerebral ganglion (8); adult cerebrum (181)
